Organism: Homo sapiens
Source: Harmonizome dataset GO Biological Process Annotations 2023
Set type: biological process
Association: gene-biological process associations from curated gene annotations
Measurement: association by literature curation

Genes (14):
- ATF4 (activating transcription factor 4)
- FLT3LG (fms related receptor tyrosine kinase 3 ligand)
- HSCB (HscB mitochondrial iron-sulfur cluster cochaperone)
- IL3 (interleukin 3)
- KDR (kinase insert domain receptor)
- KIT (KIT proto-oncogene, receptor tyrosine kinase)
- KITLG (KIT ligand)
- KMT2A (lysine methyltransferase 2A)
- SH2B3 (SH2B adaptor protein 3)
- TAL1 (TAL bHLH transcription factor 1, erythroid differentiation factor)
- TGFBR2 (transforming growth factor beta receptor 2)
- THOC5 (THO complex subunit 5)
- THPO (thrombopoietin)
- ZFPM1 (zinc finger protein, FOG family member 1)

Set: embryonic hemopoiesis
The stages of blood cell formation that take place within the embryo. (Gene Ontology, GO_0035162)
Link: http://amigo.geneontology.org/amigo/term/GO_0035162
